ATR (ATR checkpoint kinase)
Homo sapiens, KEA3, PhosD.All library

Content: substrates predicted by PhosD

Predicted substrates (947):
EIF3E, ZER1, CDKN2C, GFI1, G3BP1, ABCD3, ZSCAN21, MKRN1, PRKCG, NUAK1, AP1B1, SMC4, RCHY1, RBM10, IRS4, SP3, MAPK7, DAB2IP, BACH1, KMT2C, PAXIP1, PRDM2, SYNCRIP, DEPDC1B, ZNF451,
POLR2L, TRIM27, MATK, ATXN10, NSFL1C, ZNF385A, CLK3, WWP2, RBM26, KDM2A, RNF8, COPS2, CCAR1, NEK6, CSNK1A1, LONRF1, RNF7, CTCFL, MKNK1, DVL1, COP1, CUL1, PHF20, E2F1, AP2B1,
ELK1, CDK3, POGZ, RFC2, ATF3, SUPT6H, TRIM24, RAD51, RICTOR, TTI2, HOXC4, SPI1, NUCLEOLIN, OSBPL8, SNIP1, NCOR2, RUVBL2, BRAP, ELAVL3, TTC4, TSSK1B, ZNF24, ATM, TYK2, GTF3C3,
SART3, SCAF4, ERBB2, COPB1, CYTH2, CPSF2, NLK, CILK1, HNRNPL, RBFOX2, CAMKK2, TNRC6C, RPA3, HIPK2, TRIM37, CDK8, STK3, RTKN2, RHOXF2, ELAVL1, DAXX, CDK11A, STAT1, OBI1, RNF128,
CHD4, TOPORS, PHF8, POLH, PRKG1, MDC1, CUL3, RNF103, MAPK10, WWP1, PRKCZ, RPS16, CUL9, TRIM74, RIF1, NUMB, EEF2, TLK1, NFKBIB, CLASP1, SMARCAD1, KLF6, MARK2, COPS7A, PARP12,
ZNF165, KAT2A, NONO, USP39, ATF1, CKAP5, PRKCQ, TRRAP, STK24, MTHFSD, RPS6KA2, CDK6, NF2, PSD3, PMS1, HNRNPR, INSR, PATZ1, HNF1B, E2F4, ZNF121, MCPH1, HECW1, CAB39L, TBX21,
YOD1, PTK2, DBF4, TRIP13, ANAPC7, MAPK8IP2, GPATCH8, CDC7, SF3A1, MSI2, ANKRD26, SYMPK, FYCO1, DDR1, ZBTB16, TEC, CDK5, EIF2AK4, MCM6, SF3A2, IRS1, RPS6KB1, CSNK2A2, RALYL, MAST2,
FEM1B, PPP2R5D, KPNA1, CTNND1, CHERP, RAD51D, AKAP8, SMAD4, ATAD2, PIK3CB, ANKLE2, ELF1, USP49, EIF3A, RAF1, MOK, SETD2, TP73, USP9X, RNF20, ZNF668, CPSF7, PARP1, CUL2, ARHGEF2,
PSMD10, MAPK9, SMYD2, PLK1, MEIS1, SNRPA, RAD23B, SRC, DAZAP1, RPAP3, ZNF335, HNRNPH1, DYNC1H1, JAK2, TERF1, PRKCD, NTRK1, STAT3, NKX3-1, EGR1, ENAH, TTF1, MAPK14, TAF15, STK4,
POU5F1, TOP2B, DYRK1A, KMT5A, EWSR1, ZMYND11, ZNF420, SMARCC1, BRSK2, PRKACA, RMDN3, PPP1R12A, POLE, POLR2G, ZNF280D, TRIM23, MAP3K3, RNF2, RASSF2, RYBP, RPS2, DMTF1, HSP90AA1, BCR, MRPS5,
UBQLN1, TTK, SLIRP, EIF2S1, CDC5L, RBM48, EIF5A, EXOSC8, RDX, ING5, ZBTB7A, NEK9, LRRK2, CDK9, ARFGEF2, HNRNPD, VRK1, COA7, SMAD2, JUP, MCM5, ILK, PHLDA3, SUV39H2, SF3B4,
NFE2L2, ARIH1, AKT2, DNMT1, PDCD4, ELAVL4, USP34, CUL4A, CSNK2A1, BZW2, AURKC, MNAT1, DCAF1, RNF34, ARID1A, NUB1, ELK4, AKT1, ECT2, CXXC1, DCLRE1A, RNF39, EDF1, HNF1A, ERBB4,
RNF144A, MTF2, CDC23, CNOT10, DTX3L, TOMM34, ZBTB1, APTX, MAP3K7, CDC42BPB, RPS6KA4, MLH1, HSF1, PASK, RANBP2, CTNNBL1, ZNF383, XAB2, STK11, HMBOX1, TOE1, IGF2BP3, SRSF11, SP1, RBM17,
CCAR2, MGA, TIAL1, RAD18, UBXN1, TOPBP1, NF1, RPS11, BIRC2, SPTBN1, MCRS1, CDK16, BRD10, LIG3, PNKP, RAI14, TRIM28, PPP2R5B, RMND5B, RSF1, AP3B2, RAD17, APC, BCOR, GRB10,
COQ8A, HNRNPH2, PSMC4, COPS7B, TNRC6B, MCM7, NFKBIE, JUND, CBL, TARS1, AMFR, RPS6KA3, PPP1R13L, MAP3K5, AURKA, ANAPC2, TTN, EPS8, ZNF768, SMARCA5, EFTUD2, NSD2, TP53BP2, EIF4G2, TBP,
WRN, TRIM22, RELCH, ITCH, TRIM25, MYBL2, HECTD3, CHD3, CEBPA, ARIH2, BRD8, PPP2R5E, PIK3C2B, PHF1, CSNK1D, EHMT2, MTA1, KMT2B, CIP2A, CTCF, IFI16, MEIS2, EP300, PRMT3, RBM15,
KMT2E, ING4, TP63, NFKB2, WRNIP1, KAT6A, HIPK1, REST, PABPC1, HEATR1, ORC1, ANKRD44, RING1, PIK3CA, CNOT8, HMGB1, CLK2, STAG1, AURKB, EZR, CSNK1E, MET, ATF2, ALK, ZFR,
UBE2K, TEX10, AP2A2, HIPK4, LYN, PRKAA2, TSSK4, NOC2L, STAG3, ZNF350, NBEA, AGO2, TRIM13, XIAP, CREBZF, SMARCA4, RFC5, BMX, FUS, RFC1, RNF126, CREB1, GPN1, RNF183, U2SURP,
RIPK1, APPL1, PPP2R5C, TFDP2, CELF1, BCL11B, RPA1, UBR5, KCMF1, PDS5B, MSX1, TDRD3, SRSF3, STUB1, KIFBP, CDK7, NIPBL, IKBKB, IRF3, POLR2H, CSNK1A1L, SETMAR, SAFB2, GLI2, PML,
TGFBR2, TBC1D4, CAB39, RAVER1, SUN2, IRF8, HNRNPA3, IPO5, TFDP1, RASSF5, ANK2, GTF2F2, ING2, VRK2, KAT2B, YBX1, RPA4, ALS2, XRCC1, PEG3, BTK, FARSB, HLTF, CDC6, KIF1A,
FHOD1, CNOT9, NUFIP1, PTK2B, PIAS4, RPS6KA5, SNRNP200, ZNF326, ASB4, IGF2BP1, TONSL, TAF1, RBX1, PSMD2, EHMT1, CEBPB, HNRNPA1, CDK20, NSD3, GSK3A, RBBP8, MTA2, SYK, MDM4, RALY,
ING1, PRPF19, DVL3, CEBPE, PHKG2, RPTOR, MTOR, REL, SNAI2, PSMC5, TRIP12, TRAIP, PARP14, DIAPH3, ADAR, MAP2K6, RFFL, TRPV5, LIG4, KPNA2, STAT5A, ASB2, SYVN1, RPA2, CLTC,
POTEE, NEK2, ATXN7, PHOX2A, CPSF6, POLA1, GABPA, PDS5A, RYK, ANKRD28, HNRNPH3, ESRP2, PRPF6, UHRF2, DNAJC7, STAP2, NEDD4, PAX3, MRPS9, KMT2A, PKN2, BRAT1, TP53RK, ARHGEF17, SAV1,
PSMD11, RBM23, EZH2, EIF3B, G3BP2, FOSL1, RBM4, NMI, RNF111, KDM1A, ARAF, RUNX2, CUL4B, ORC4, JUNB, ANAPC5, RPS24, HNRNPA0, MAFK, USP28, RNF144B, USP13, XPO1, USP20, RPL8,
NAPA, PAX5, EXOSC7, PEX5, RFWD3, SP4, VCP, DYRK1B, FER, ANKHD1, PPP2R5A, PSMD6, CBLB, HECW2, WT1, NBN, COPS3, CHAMP1, CHTF18, DNMT3A, ZNF436, KPNA6, RPL23A, JAK3, TRIM59,
NOTCH4, ATAD3B, HSP90AB1, REV3L, CDK2, FES, RUNX1, RBM14, FAF2, RAD23A, HOXB7, TP53, MAPK11, CTNNB1, DNMT3B, SF3B1, HGS, CEBPD, SAFB, TOP2A, TAB2, MAPKAPK2, CDC16, RELB, HERC2,
SGK1, KAT7, CYTH3, ZNF251, DNM3, THAP12, ROCK1, PPP2R1A, RFC3, PPIE, RIN2, MPRIP, CDK12, ZHX1, TRIM21, ETS2, PUF60, EPHA3, SRSF9, ATF6, POLI, HNRNPF, RUVBL1, DVL2, SNAI1,
LATS2, BRCA1, IGF1R, MAPK1, BRD7, CEBPZ, ETHE1, NPLOC4, DTX2, MSL2, RBM25, RBPMS, NFKB1, CDKN2D, HOXC11, TAOK3, MYBBP1A, RNGTT, SRBD1, EGFR, ZNF92, POU2F1, FERMT2, RRP12, CSTF2,
AIRE, SMAD1, NCF2, CAND1, ETV5, SKI, RBM39, FOXO3, MAPK3, TTI1, EPB41, ABR, SMARCC2, TNK2, CNOT2, TARDBP, ETS1, MNDA, CNOT3, SMURF1, ZBTB14, RFX3, RASSF1, MAP3K1, RIOK2,
NTPCR, AGO1, PAX2, PBK, PLK3, ST13, RABGAP1, EPRS1, AFDN, ARHGAP21, PRKCA, KPNA4, CNOT7, SMARCA2, TNRC6A, SUZ12, ZIC2, RASGRF1, UBE3A, PRKAA1, SMAD3, E2F6, PIK3C2A, RFC4, PIWIL1,
SQSTM1, PSMC1, HNRNPAB, RAD51C, AP2A1, MMS19, MDN1, BIRC3, MLH3, TRAF3, SMC3, CREM, GTF2E2, SP2, TIPARP, PMS2, DYRK2, HNRNPA2B1, YY1, TRIM46, VASP, PDPK1, DCLRE1C, TRAF6, CDK4,
E2F8, SMC1A, NOTCH1, UBE4A, HUWE1, HNRNPCL1, GPS1, ATR, TNPO3, IRF5, SUV39H1, MIDEAS, XPA, CPSF3, RAG1, MUL1, ARHGEF6, MSN, DAPK3, RNF40, RELA, ZDHHC17, RNF31, PTBP1, ZBTB7B,
HDAC6, PHIP, PABPC4, GTF2H1, TP53BP1, KLF9, MVK, OSBP, FYN, PLAGL1, CTR9, MKI67, PRKD1, NABP2, MAP2K1, MAPK8, COPS4, MIER1, CHEK2, DAPK1, SMC2, PKP3, DHX15, UBXN7, ANKRD2,
SRSF1, CDK1, NFKBIA, HNRNPM, NCOR1, BUB1B, KDM1B, SETD7, STAT6, LRPPRC, SATB1, HTT, CAMK2A, RNF11, CRX, CHEK1, RNASEH1, BMI1, UBE4B, CREBBP, SIK2, FRMD6, RIPK3, CUL5, PLEKHA8,
CDC27, MAPK13, HNRNPC, SBF1, JUN, ABCC3, BARD1, WAPL, E2F2, TRIM8, AGO3, MCM4, MAPKAPK5, H1-1, CFTR, WNK1, JAK1, EP400, PDX1, CSE1L, GRK5, CNKSR1, TRIM5, ABL1, TRIM39,
ZNF35, DIDO1, INF2, SH2B1, ELAC2, TERF2IP, EIF2AK2, ATAD3A, IKZF1, FLI1, REV1, CUL7, KPNB1, EXOSC10, ZNF638, SFPQ, SPIB, IKBKE, MYB, RADX, GSK3B, KLF4, PSMC3, EEA1, ACVR2A,
MAP2K4, PA2G4, BRD2, MCM2, MIS18BP1, SPEN, DCUN1D1, H1-2, CTDP1, ERG, TAX1BP1, ZMIZ1, SHC1, RNF19A, RNF32, STAG2, OGT, CSK, ANKZF1, SMAD7, E2F3, GRB14, COPE, HNRNPDL, UBAP2L,
HIPK3, ZBTB2, PTPN3, FANCG, HINFP, SPAST, CXXC5, CDKN2A, PRKDC, PPARGC1A, RPS6KA1, LATS1, MATR3, CHUK, SRPK1, RBM27, ZNF184, KDR, FLT1, ZNF148, PHF12, PAN2
